# determination of heart left/right asymmetry

Organism: Canis lupus familiaris
Source: Gene Ontology annotations
Aspect: biological process
Evidence codes: IBA biological aspect of ancestor; IEA electronic annotation

Determination of the asymmetric location of the heart with respect to the left and right halves of the organism.

Genes annotated directly (3):
- CER1 (cerberus 1, DAN family BMP antagonist): involved in, IBA
- DAND5 (DAN domain BMP antagonist family member 5): involved in, IBA; IEA
- MMP21 (matrix metallopeptidase 21): involved in, IEA

Further genes annotated to more specific terms (20):
- ASB2 (ankyrin repeat and SOCS box containing 2)
- MESP1 (mesoderm posterior bHLH transcription factor 1)
- NOTCH2 (notch receptor 2)
- FOXH1 (forkhead box H1)
- GATA4 (GATA binding protein 4)
- CCDC40 (coiled-coil domain 40 molecular ruler complex subunit)
- NPHP3 (nephrocystin 3)
- LOC609612 (folate receptor alpha)
- DVL1 (dishevelled segment polarity protein 1)
- PKD2 (polycystin 2, transient receptor potential cation channel)
- TBX2 (T-box transcription factor 2)
- DNAAF19 (dynein axonemal assembly factor 19)
- TBX20 (T-box transcription factor 20)
- TGFBR2 (transforming growth factor beta receptor 2)
- ENG (endoglin)
- IHH (Indian hedgehog signaling molecule)
- DVL2 (dishevelled segment polarity protein 2)
- NOTCH1 (notch receptor 1)
- DNAAF1 (dynein axonemal assembly factor 1)
- SMO (smoothened, frizzled class receptor)

Identifier: GO:0061371
Synonyms: determination of cardiac left/right asymmetry
Parent terms: is a determination of left/right symmetry; part of heart development
Child terms with annotated genes: heart looping (20)
